Gene set: Phosphoric acid
Species: Homo sapiens
Database: Harmonizome dataset HMDB Metabolites of Enzymes
Description: A phosphorus oxoacid that consits of one oxo and three hydroxy groups joined covalently to a central phosphorus atom. (Chemical Entities of Biological Interest Ontology, CHEBI_26078)
Link: http://www.hmdb.ca/metabolites/HMDB02142
Set type: metabolite
Association: protein-metabolite associations by manual literature curation
Measurement: association by literature curation

Genes (679):
AACS, AARS1, AASDH, AASDHPPT, ACACA, ACACB, ACLY, ACP1, ACP2, ACP3, ACP4, ACP5, ACP6, ACP7, ACSL1, ACSL3, ACSL4, ACSL5, ACSL6, ACSM1, ACSS1, ACSS2, ACYP1, ACYP2, ADCY1,
ADCY2, ADCY3, ADCY4, ADCY5, ADCY6, ADCY7, ADCY8, ADCY9, ADSS1, ADSS2, ALDH18A1, ALPG, ALPI, ALPL, ALPP, AMFR, APRT, ASCC3, ASNS, ASS1, ATAD1, ATAD2, ATP13A1, ATP13A2, ATP13A3,
ATP13A4, ATP13A5, ATRX, BIRC6, BLM, BPGM, BPNT1, BPNT2, BRIP1, CAD, CANT1, CARNS1, CARS1, CARS2, CBL, CBLC, CCNB1IP1, CDC14A, CDC14B, CDC14C, CDC25A, CDC25B, CDC25C, CDKN3, CDS1,
CDS2, CFTR, CHD1, CHD1L, CHD2, CHD3, CHD4, CHD5, CHD6, CHD7, CHD8, CHD9, CHFR, CMAS, CNOT4, COASY, COP1, CPS1, CTDNEP1, CTDP1, CTDSP1, CTDSP2, CTDSPL, CTPS1, CTPS2,
DARS1, DARS2, DCPS, DDX1, DDX10, DDX11, DDX11L8, DDX12P, DDX17, DDX18, DDX19A, DDX19B, DDX20, DDX21, DDX23, DDX24, DDX25, DDX27, DDX28, DDX31, DDX39A, DDX39B, DDX3X, DDX3Y, DDX4,
DDX41, DDX42, DDX43, DDX46, DDX47, DDX49, DDX5, DDX50, DDX51, DDX52, DDX53, DDX54, DDX55, DDX56, DDX59, DDX6, DDX60, DDX60L, DHX15, DHX16, DHX29, DHX30, DHX32, DHX33, DHX34,
DHX35, DHX36, DHX37, DHX38, DHX40, DHX57, DHX58, DHX8, DHX9, DNA2, DNAJC6, DNM1, DNM1L, DNM2, DNM3, DNTT, DOLPP1, DPH6, DQX1, DUSP1, DUSP10, DUSP12, DUSP13B, DUSP14, DUSP15,
DUSP16, DUSP18, DUSP19, DUSP2, DUSP21, DUSP22, DUSP23, DUSP26, DUSP28, DUSP29, DUSP3, DUSP4, DUSP5, DUSP6, DUSP7, DUSP8, DUSP9, DUT, DZIP3, EARS2, EIF4A1, EIF4A2, EIF4A3, ENOPH1, ENTPD1,
ENTPD2, ENTPD3, ENTPD4, ENTPD5, ENTPD6, ENTPD8, EPHX2, EPM2A, EPRS1, ERCC2, ERCC3, ERCC6L, ETNPPL, EYA1, EYA2, EYA3, EYA4, FANCL, FANCM, FARS2, FARSA, FARSB, FBH1, FBP1, FBP2,
FDFT1, FDPS, FIGNL1, FLAD1, FPGS, FPGT, G3BP1, G6PC1, G6PC2, G6PC3, GAPDH, GAPDHS, GARS1, GART, GATB, GATC, GCLC, GDPGP1, GGPS1, GLUL, GSS, GTF2F2, GUCY1A1, GUCY1A2, GUCY1B1,
GUCY2C, GUCY2D, GUCY2F, GUF1, HARS1, HARS2, HELB, HELQ, HERC1, HERC2, HFM1, HIBCH, HLCS, HPRT1, HUWE1, IARS1, IARS2, IFIH1, IGHMBP2, ILKAP, IMPA1, IMPA2, INO80, INPP1, INPP4A,
INPP4B, INPP5A, INPP5B, INPP5D, INPP5E, INPP5J, INPP5K, INPPL1, IRGC, ITPA, KARS1, KATNA1, KATNAL1, KATNAL2, LARS1, LARS2, LHPP, LIG1, LIG3, LIG4, LNX1, LPIN1, LPIN2, LPIN3, LRSAM1,
MARCHF1, MARCHF10, MARCHF2, MARCHF3, MARCHF4, MARCHF5, MARCHF6, MARCHF7, MARCHF8, MARCHF9, MARS1, MARS2, MAT1A, MAT2A, MAT2B, MCCC1, MCCC2, MCM2, MCM3, MCM4, MCM5, MCM6, MCM7, MCM8, MCM9,
MDM2, MDP1, MFN1, MFN2, MGRN1, MIB1, MID1, MINPP1, MOV10, MOV10L1, MTAP, MTHFD1, MTHFD1L, MTHFS, MTM1, MTMR1, MTMR2, MTMR3, MTMR4, MTMR6, MTMR7, MTREX, MVD, MYBBP1A, MYCBP2,
MYLIP, NADSYN1, NAMPT, NANP, NANS, NARS1, NARS2, NAV2, NAXD, NEDD4, NEDD4L, NMNAT1, NMNAT2, NMNAT3, NPR1, NPR2, NRF1, NSF, NT5C, NT5C1A, NT5C1B, NT5C2, NT5C3A, NT5C3B, NT5E,
NT5M, NTPCR, NUDT10, NUDT11, NUDT18, NUDT3, NUDT4, NUDT5, OCRL, OLA1, OPA1, OPLAH, OTC, PAICS, PAPOLA, PAPOLB, PAPOLG, PAPSS1, PAPSS2, PC, PCCA, PCCB, PCYT1A, PCYT1B, PDP1,
PDP2, PDXP, PFAS, PFKFB1, PFKFB2, PFKFB3, PFKFB4, PGAM1, PGAM2, PGAM4, PGAM5, PGP, PHLPP1, PHLPP2, PHOSPHO1, PHOSPHO2, PHPT1, PHYKPL, PIF1, PIP4P1, PIP4P2, PJA1, PLPP1, PLPP2, PLPP3,
PLPP4, PLPP5, PLPPR2, PLPPR3, PLPPR4, PNKP, PNP, PNPT1, POLA1, POLB, POLD1, POLE, POLE2, POLE3, POLE4, POLG, POLH, POLI, POLK, POLL, POLM, POLQ, POLR1A, POLR1B, POLR1C,
POLR1D, POLR1E, POLR1H, POLR2A, POLR3A, POLR3D, POLR3GL, POLR3H, POLR3K, POLRMT, PON3, PPA1, PPA2, PPCS, PPEF1, PPEF2, PPM1A, PPM1B, PPM1D, PPM1E, PPM1F, PPM1G, PPM1H, PPM1J, PPM1K,
PPM1L, PPM1M, PPM1N, PPP1CA, PPP1CB, PPP1CC, PPP2CA, PPP2CB, PPP3CA, PPP3CB, PPP3CC, PPP4C, PPP5C, PPP6C, PPTC7, PRPF19, PRPS1, PRPS2, PRUNE1, PSPH, PTEN, PTP4A1, PTP4A2, PTP4A3, PTPMT1,
PTPN1, PTPN11, PTPN12, PTPN13, PTPN14, PTPN18, PTPN2, PTPN20, PTPN21, PTPN22, PTPN23, PTPN3, PTPN4, PTPN5, PTPN6, PTPN7, PTPN9, PTPRA, PTPRB, PTPRC, PTPRD, PTPRE, PTPRF, PTPRG, PTPRH,
PTPRJ, PTPRK, PTPRM, PTPRN2, PTPRO, PTPRQ, PTPRR, PTPRS, PTPRT, PTPRU, PTPRZ1, PUDP, PXYLP1, PYGB, PYGL, PYGM, QARS, QPRT, QRSL1, RAD18, RAD54L2, RARS1, RARS2, RECQL, RECQL4,
RECQL5, REV3L, RIGI, RIMKLA, RIMKLB, RNF128, RNF138, RNF144B, RNF2, RNF20, RNF5, RNF8, RNGTT, RPAP2, RTCA, RTEL1, RUVBL1, RUVBL2, SAE1, SARS1, SARS2, SEPHS1, SEPHS2, SEPSECS, SGPP1,
SGPP2, SIAH1, SIAH2, SLC27A5, SMARCAD1, SMURF1, SMURF2, SNRNP200, SPAST, SSH1, SSH2, SSH3, SSU72, STUB1, SUCLA2, SUCLG1, SUCLG2, SUPV3L1, SYNJ1, SYNJ2, SYVN1, TARS1, TARS2, TARS3, TDRD9,
TERT, THTPA, TIGAR, TOPORS, TPTE, TPTE2, TRIM11, TRIM32, TRIM33, TRIM5, TRIM63, TRIP12, TRIT1, TTL, TWNK, TYMP, UAP1, UBA1, UBA2, UBA6, UBA7, UBASH3B, UBE2A, UBE2B, UBE2C,
UBE2D2, UBE2D3, UBE2D4, UBE2E1, UBE2E2, UBE2E3, UBE2F, UBE2G1, UBE2H, UBE2I, UBE2J1, UBE2J2, UBE2L3, UBE2L6, UBE2M, UBE2N, UBE2NL, UBE2O, UBE2Q1, UBE2Q2, UBE2R2, UBE2S, UBE2U, UBE2W, UBE2Z,
UBE3A, UBE3B, UBE3C, UBE4A, UBE4B, UBLCP1, UBR1, UBR2, UBR4, UBR5, UGP2, UHRF1, UPP1, UPP2, VARS1, VARS2, VCP, VPS29, VPS4A, VPS4B, WARS1, WARS2, WRN, WWP2, YARS1,
YARS2, YTHDC2, ZNRF1, ZNRF2
